Organism: Homo sapiens
Source: Harmonizome dataset DisGeNET Gene-Disease Associations
Set type: disease
Association: gene-disease associations curated from genetic association studies
Measurement: genetic association by data aggregation from genome-wide association and other genetic association studies

Genes (7):
- IMPG2 (interphotoreceptor matrix proteoglycan 2)
- BEST1 (bestrophin 1)
- TIMP3 (TIMP metallopeptidase inhibitor 3)
- PRPH2 (peripherin 2)
- IMPG1 (interphotoreceptor matrix proteoglycan 1)
- TST (thiosulfate sulfurtransferase)
- PRPH (peripherin)

Set: Adult-Onset Vitelliform Macular Dystrophy
Link: https://www.disgenet.org/browser/0/1/0/C1842914
